Organism: Escherichia coli K-12
Source: Gene Ontology annotations
Aspect: molecular function
Evidence codes: EXP inferred from experiment; IEA electronic annotation

Genes annotated directly (1):
- trmH (tRNA (Gm18) 2'-O-methyltransferase): enables, EXP PMID:9321663; IEA

GO term: tRNA (guanine(18)-2'-O-ribose)-methyltransferase activity
Catalysis of the reaction: S-adenosyl-L-methionine + guanosine 18 in tRNA= S-adenosyl-L-homocysteine + 2'-O-methylguanosine 18 in tRNA + H+.
Identifier: GO:0141100
Synonyms: tRNA (guanine(18)-2'-O-)-methyltransferase activity; tRNA (guanosine(18)-2'-O)-methyltransferase activity
Parent terms: is a tRNA (guanine) methyltransferase activity
